Phenotype: hindgut damaged
Species: Caenorhabditis elegans
Database: WormBase phenotype annotations
Description: The terminal portion of the intestine exhibits structural defects such as scarring or blockage.
Identifier: WBPhenotype:0001304
Parent terms: is a hindgut morphology variant

Genes whose perturbation gives this phenotype (1):
- lin-49 (Protein lin-49): (allele) WB:WBVar00248947
